# mesenchymal cell differentiation

Organism: Sus scrofa
Source: Gene Ontology annotations
Aspect: biological process
Evidence codes: IEA electronic annotation; ISS sequence or structural similarity

The process in which a relatively unspecialized cell acquires specialized features of a mesenchymal cell. A mesenchymal cell is a loosely associated cell that is part of the connective tissue in an organism. Mesenchymal cells give rise to more mature connective tissue cell types.

Genes annotated directly (1):
- TGFBR1 (transforming growth factor beta receptor 1): involved in, ISS

Genes annotated directly: involved in, IEA (4):
- HMGA2 (high mobility group AT-hook 2)
- ZFP64 (ZFP64 zinc finger protein)
- BMP2 (bone morphogenetic protein 2)
- BMP7 (bone morphogenetic protein 7)

Further genes annotated to more specific terms (67):
NOTCH1, TGFB1, AKNA, HIF1A, HEYL, TRIM28, CORO1C, OTUD5, PHOX2B, SIX2, LRP6, KBTBD8, EDN1, PITX2, TGFBR3L, GFAP, FN1, HTR2B, LOXL3, JAG1, MSX1, SEMA3D, NOLC1, SOX8, MEF2C,
EDNRA, GSC, SMAD4, WNT5A, FGFR1, ENG, HAS2, HEY2, NRP2, FOXC1, PHACTR4, NRP1, KLHL12, FRZB, TCF21, HAND2, LOXL2, SACK1D, OSR1, CUL7, NOTCH4, SLC39A10, SEMA3A, SNAI1, SEMA3C,
SNAI2, SOX10, CDH2, SOX9, SEMA3F, TCOF1, EPB41L5, CDC42, CHRD, RADIL, ERBB4, TGFB2, TBX20, DLG5, STAT1, SP6, TGFBR3

Identifier: GO:0048762
Parent terms: is a cell differentiation; part of mesenchyme development
Child terms with annotated genes: epithelial to mesenchymal transition (40); mesenchymal cell fate commitment (1); mesenchymal cell development (5); neural crest cell differentiation (34); mesenchymal cell differentiation involved in kidney development (4); cardiac endothelial to mesenchymal transition (1)
